inorganic anion transmembrane transporter activity (GO:0015103)
Caenorhabditis elegans, WormEnrichr library GO Molecular Function 2018

Set type: genes annotated to a Gene Ontology molecular function

Genes (10):
abts-1, slc-25A10, sulp-1, sulp-2, sulp-3, sulp-4, sulp-5, sulp-6, sulp-7, sulp-8
